Organism: Homo sapiens
Source: Gene Ontology annotations
Aspect: molecular function
Evidence codes: IEA electronic annotation; NAS non-traceable author statement

Genes annotated directly (1):
- EFNA5 (ephrin A5): enables, NAS (has input UniProtKB:Q91987; part of brain-derived neurotrophic factor receptor signaling pathway) PMID:19036963; IEA

GO term: neurotrophin TRKB receptor binding
Binding to a neurotrophin TRKB receptor.
Identifier: GO:0005169
Parent terms: is a neurotrophin TRK receptor binding
